muscle glycogen storage disease
Xenopus tropicalis, Alliance of Genome Resources disease annotations

A glycogen storage disease charaterized by childhood-onset condition with exercise intolerance, arrhythmia, cardiomyopathy, and sudden death that has material basis in homozygous mutation in the GYS1 gene which encodes muscle glycogen synthase, on chromosome 19q13.

Identifier: DOID:0061272
Synonyms: Glycogen Storage Disease 0, Muscle; GLYCOGEN STORAGE DISEASE DUE TO MUSCLE AND HEART GLYCOGEN SYNTHASE DEFICIENCY; GSD 0b; GSD0B; GYS1-RELATED CONDITION; Muscle Glycogen Synthase Deficiency
Parent terms: is a autosomal recessive disease; is a glycogen storage disease
Evidence codes: IEA electronic annotation

Associated genes (1):
- gys1 (glycogen synthase 1): implicated via orthology, IEA based on GYS1 (Hsa)
